# ARCHS4 Tissues

Organism: Homo sapiens
Source: Enrichr library Enrichr Libraries Most Popular Genes
Set type: genes that appear most often in gene set libraries or data types
Resource: http://amp.pharm.mssm.edu/Enrichr

Genes (109):
- EPHA2 (EPH receptor A2)
- ZFYVE9 (zinc finger FYVE-type containing 9)
- S100A16 (S100 calcium binding protein A16)
- COL4A2 (collagen type IV alpha 2 chain)
- SHB (SH2 domain containing adaptor protein B)
- DAB2IP (DAB2 interacting protein)
- TLN2 (talin 2)
- ARHGEF28 (Rho guanine nucleotide exchange factor 28)
- SYDE1 (synapse defective Rho GTPase activating protein 1)
- EPAS1 (endothelial PAS domain protein 1)
- TSPAN9 (tetraspanin 9)
- SIX5 (SIX homeobox 5)
- PCDHGB2 (protocadherin gamma subfamily B, 2)
- LAMB2 (laminin subunit beta 2)
- FHOD3 (formin homology 2 domain containing 3)
- ZDHHC1 (zDHHC palmitoyltransferase 1)
- UNC5B (unc-5 netrin receptor B)
- LRIG3 (leucine rich repeats and immunoglobulin like domains 3)
- TEAD3 (TEA domain transcription factor 3)
- PCDHGB1 (protocadherin gamma subfamily B, 1)
- GNG12 (G protein subunit gamma 12)
- PCDHGB5 (protocadherin gamma subfamily B, 5)
- PRICKLE2 (prickle planar cell polarity protein 2)
- CAV1 (caveolin 1)
- PDZRN3 (PDZ domain containing ring finger 3)
- MMP14 (matrix metallopeptidase 14)
- MID2 (midline 2)
- ADGRL2 (adhesion G protein-coupled receptor L2)
- THSD1 (thrombospondin type 1 domain containing 1)
- GJA1 (gap junction protein alpha 1)
- ZBTB47 (zinc finger and BTB domain containing 47)
- PCDHGB7 (protocadherin gamma subfamily B, 7)
- SCARA3 (scavenger receptor class A member 3)
- ABLIM3 (actin binding LIM protein family member 3)
- AMOTL2 (angiomotin like 2)
- COL4A1 (collagen type IV alpha 1 chain)
- GPC1 (glypican 1)
- SEMA3F (semaphorin 3F)
- FAT1 (FAT atypical cadherin 1)
- LRP5 (LDL receptor related protein 5)
- RARB (retinoic acid receptor beta)
- COL3A1 (collagen type III alpha 1 chain)
- STARD13 (StAR related lipid transfer domain containing 13)
- ME1 (malic enzyme 1)
- ADAMTS15 (ADAM metallopeptidase with thrombospondin type 1 motif 15)
- SH3D19 (SH3 domain containing 19)
- GALNT18 (polypeptide N-acetylgalactosaminyltransferase 18)
- PPIC (peptidylprolyl isomerase C)
- TM4SF1 (transmembrane 4 L six family member 1)
- PACSIN3 (protein kinase C and casein kinase substrate in neurons 3)
- ARHGAP39 (Rho GTPase activating protein 39)
- YAP1 (Yes1 associated transcriptional regulator)
- ARHGAP23 (Rho GTPase activating protein 23)
- PPP1R3C (protein phosphatase 1 regulatory subunit 3C)
- HSPA12A (heat shock protein family A (Hsp70) member 12A)
- SH3BP4 (SH3 domain binding protein 4)
- ARHGEF25 (Rho guanine nucleotide exchange factor 25)
- PCDH1 (protocadherin 1)
- CSPG4P10 (chondroitin sulfate proteoglycan 4 pseudogene 10)
- CNOT12 (CCR4-NOT transcription complex subunit 12)
- PCDHGB3 (protocadherin gamma subfamily B, 3)
- SPATA18 (spermatogenesis associated 18)
- KLHL11 (kelch like family member 11)
- ARHGEF17 (Rho guanine nucleotide exchange factor 17)
- HSPB8 (heat shock protein family B (small) member 8)
- ALDH1A3 (aldehyde dehydrogenase 1 family member A3)
- ADAMTSL1 (ADAMTS like 1)
- FAT4 (FAT atypical cadherin 4)
- PARD3 (par-3 family cell polarity regulator)
- PXDC1 (PX domain containing 1)
- CSPG4P11 (chondroitin sulfate proteoglycan 4 pseudogene 11)
- COL12A1 (collagen type XII alpha 1 chain)
- PARD3B (par-3 family cell polarity regulator beta)
- TBX3 (T-box transcription factor 3)
- LIFR (LIF receptor subunit alpha)
- LAMB1 (laminin subunit beta 1)
- MEIS3P1 (Meis homeobox 3 pseudogene 1)
- CHST3 (carbohydrate sulfotransferase 3)
- TCAF1P1 (TRPM8 channel associated factor 1 pseudogene 1)
- RAB11FIP5 (RAB11 family interacting protein 5)
- LURAP1L (leucine rich adaptor protein 1 like)
- MYOF (myoferlin)
- MTSS2 (MTSS I-BAR domain containing 2)
- CASKIN2 (CASK interacting protein 2)
- TEAD4 (TEA domain transcription factor 4)
- PTPN21 (protein tyrosine phosphatase non-receptor type 21)
- FBXL7 (F-box and leucine rich repeat protein 7)
- TEAD1 (TEA domain transcription factor 1)
- EGFR (epidermal growth factor receptor)
- BOK (BCL2 family apoptosis regulator BOK)
- PCDHGA4 (protocadherin gamma subfamily A, 4)
- PCDHGA9 (protocadherin gamma subfamily A, 9)
- ARHGAP42 (Rho GTPase activating protein 42)
- PKD1P1 (polycystin 1, transient receptor potential channel interacting pseudogene 1)
- PTPRU (protein tyrosine phosphatase receptor type U)
- COL16A1 (collagen type XVI alpha 1 chain)
- A4GALT (alpha 1,4-galactosyltransferase (P1PK blood group))
- AHNAK2 (AHNAK nucleoprotein 2)
- HMCN1 (hemicentin 1)
- RHBDF1 (rhomboid 5 homolog 1)
- HSPG2 (heparan sulfate proteoglycan 2)
- SNAI2 (snail family transcriptional repressor 2)
- KIRREL1 (kirre like nephrin family adhesion molecule 1)
- CEP170B (centrosomal protein 170B)
- CSPG4 (chondroitin sulfate proteoglycan 4)
- PALM2AKAP2 (PALM2 and AKAP2 fusion)
- CACNA2D1 (calcium voltage-gated channel auxiliary subunit alpha2delta 1)
- PCDHGA2 (protocadherin gamma subfamily A, 2)
- BCAR1 (BCAR1 scaffold protein, Cas family member)
